autosomal dominant tubulointerstitial kidney disease
Rattus norvegicus, Rat Genome Database disease ontology annotations

A kidney disease that is characterized by normal urinalysis and slowly progressive chronic kidney disease, usually first noted in the teen years and progressing to end-stage renal disease between the third and seventh decades.

Identifier: DOID:0060062
Synonyms: ADTKD; familial juvenile hyperuricemic nephropathy; FJHN; GCKD; glomerulocystic kidney disease; hereditary interstitial kidney disease
Parent terms: is a autosomal dominant disease; is a hyperuricemia; is a kidney disease
Child terms with annotated genes: autosomal dominant tubulointerstitial kidney disease 2 (3); autosomal dominant tubulointerstitial kidney disease 4 (1); autosomal dominant tubulointerstitial kidney disease 5 (2); autosomal dominant tubulointerstitial kidney disease 6 (1); autosomal dominant tubulointerstitial kidney disease 1 (1); familial juvenile hyperuricemic nephropathy 3 (1); renal cysts and diabetes syndrome (5)
Evidence codes: ISS sequence or structural similarity

Genes annotated directly (1):
- Umod (uromodulin): ISS from MouseDO

Further genes annotated to more specific terms (10):
Apoa4, Muc1, Prkag2, Hnf1b, Ren, Pax2, Gata4, Abcg5, Park7, Sec61a1
